snRNA modification
Bos taurus, Gene Ontology annotations

The covalent alteration of one or more nucleotides within snRNA, resulting in a change in the properties of the snRNA.

Identifier: GO:0040031
Parent terms: is a RNA modification; is a snRNA processing
Child terms with annotated genes: snRNA pseudouridine synthesis (1); snRNA methylation (1); snRNA (adenine-N6)-methylation (1)
Aspect: biological process
Evidence codes: IBA biological aspect of ancestor; IEA electronic annotation

Genes annotated directly (1):
- MEPCE (methylphosphate capping enzyme): involved in, IBA; IEA

Further genes annotated to more specific terms (3):
LARP7, METTL16, NHP2
